regulation of cellular response to oxidative stress
Mus musculus, miEAA, miRPathDB GO Biological process mature

microRNAs (2):
mmu-miR-186-5p, mmu-miR-142a-5p
